# MP_ABNORMAL_HEART_RIGHT_VENTRICLE_WEIGHT

Organism: Mus musculus
Source: MSigDB 2026.2.Mm, Mammalian Phenotype Ontology

anomaly in the average weight of the right ventricle compared to the control

Members (7):
Fitm2, Hmox1, Ndufs6, Vegfb, S100a1, Cavin1, Epo

Exact source: MP:0020205
